Organism: Drosophila melanogaster
Source: Gene Ontology annotations
Aspect: molecular function
Evidence codes: IBA biological aspect of ancestor; IEA electronic annotation; ISS sequence or structural similarity

Genes annotated directly (1):
- Gnmt: enables, IEA; ISS; IBA

GO term: glycine N-methyltransferase activity
Catalysis of the reaction: S-adenosyl-L-methionine + glycine = S-adenosyl-L-homocysteine + sarcosine.
Identifier: GO:0017174
Parent terms: is a N-methyltransferase activity; is a S-adenosylmethionine-dependent methyltransferase activity
